Phenotype: resistance to chemicals: increased (hydrogen peroxide)
Species: Saccharomyces cerevisiae S288C
Database: Saccharomyces Genome Database phenotype annotations
Parent terms: is a resistance to chemicals: increased

Genes whose perturbation gives this phenotype (19):
- AMN1 (Amn1p): null, classical genetics, null mutant is more resistant than wt in contrast to Σ1278b PMID:35361876
- DNM1 (dynamin-related GTPase DNM1): null, classical genetics PMID:18298044
- EMC4 (chaperone EMC4): overexpression, classical genetics PMID:18586032
- ERG3 (C-5 sterol desaturase): null, classical genetics, stationary phase PMID:15581633
- ERG6 (sterol 24-C-methyltransferase): null, classical genetics, stationary phase PMID:15581633
- FYV10 (glucose-induced degradation complex subunit FYV10): unspecified, classical genetics PMID:18355271
- GRX1 (dithiol glutaredoxin GRX1): overexpression, classical genetics PMID:11929546
- GRX2 (dithiol glutaredoxin GRX2): overexpression, classical genetics PMID:11929546
- MDM30 (SCF ubiquitin ligase complex subunit MDM30): null, classical genetics PMID:18298044
- NKP1 (Nkp1p): null, classical genetics PMID:18355271
- OYE2 (NADPH dehydrogenase): overexpression, classical genetics PMID:17897954
- PMA1 (H(+)-exporting P2-type ATPase PMA1): overexpression, classical genetics PMID:27730338
- PUT1 (proline dehydrogenase): null, classical genetics PMID:16751508
- RCK1 (putative serine/threonine protein kinase RCK1): overexpression, classical genetics, increased tolerance to oxidative stress PMID:39326682
- SNO1 (putative pyridoxal 5'-phosphate synthase): unspecified, classical genetics PMID:18355271
- TAH18 (NAPDH-dependent diflavin reductase): conditional, classical genetics PMID:19194512; reduction of function, classical genetics PMID:19194512
- TRX1 (thioredoxin TRX1): overexpression, classical genetics PMID:11929546
- TRX2 (thioredoxin TRX2): overexpression, classical genetics PMID:8313910; overexpression, classical genetics PMID:11929546
- UMP1 (Ump1p): overexpression, classical genetics PMID:16337885
